CNIH3 (Homo sapiens): relations recorded in MSigDB transcription factor motif sets

CNIH3 has its expression controlled by HOXA9; MEIS1; NR1H4; RUNX1; RUNX2.